Relations of Homo sapiens FCMR in MSigDB transcription factor motif sets, through Pathway Commons

FCMR has its expression controlled by CEBPD; LMO2; MYOD1; TCF3; ZEB1.